mRNA regulatory element binding translation repressor activity
Danio rerio, Gene Ontology annotations

Antagonizes the ribosome-mediated translation of mRNA into a polypeptide via direct binding (through a selective and non-covalent interaction) to nucleic acid.

Identifier: GO:0000900
Synonyms: translation repressor activity, mRNA regulatory element binding
Parent terms: is a translation repressor activity
Aspect: molecular function
Evidence codes: IBA biological aspect of ancestor; ISS sequence or structural similarity

Genes annotated directly (1):
- cpeb1b (cytoplasmic polyadenylation element binding protein 1b): enables, ISS; IBA

Genes annotated directly: enables, IBA (10):
cpeb3, zfp36l1a, zfp36l2, cpeb4b, zgc:162730, zgc:114130, cpeb2, cpeb4a, sb:cb81, gigyf2
